Organism: Homo sapiens
Source: ChEA3 tissue library, prostate
Content: genes co-expressed with the factor in samples of this tissue

Co-expressed genes (300):
FOS, ZFP36, FOSB, HIC1, EGR1, EGR3, KLF2, CACNA1C, BTG2, PCSK7, JUNB, MYO15B, NR4A2, CRISPLD2, CUX2, MIDEAS, CGNL1, KMT2D, TACC2, BBS5, PPP1R12B, TNS1, TPCN2, METTL21A, C2CD3,
ATF3, PER1, RP11-192H23.4, C15orf40, JUND, DUSP1, NR4A3, PIGL, SLC22A20P, ACACB, ENOSF1, PNPLA7, UBAP1L, ZNF331, STARD9, PLEKHM1P1, SORBS1, CSRP1, JUN, VMAC, CSRNP1, CIITA, EFCAB12, CRY2, SMG6,
ASPG, CSPG4P12, RREB1, SLC27A1, ANO7, SETBP1, HECTD4, MCF2L, EGR2, CREBBP, DIP2C-AS1, FRMD4A, TSSC2, HADHAP1, MEF2D, SNRNP70, LENG8, LRP1, FOSL2, PHLDB1, ARID1B, GTF2IRD2, ZBTB16, SOCS3, RHOB,
AC009060.1, PLEKHO2, NPIPB4, CRACR2A, ZNF532, ZNF875, SVIL, NFASC, COL4A3, RP11-188C12.2, SHANK2, SLC2A3, MYO1F, KDM4B, ECHDC2, CFLAR, BOC, MLLT6, PER2, SYNE1, PHF21B, RP11-10O17.1, TEP1, PROB1, COL4A4,
TTLL3, AC010970.2, SNED1, ACSF3, SRRM2, TRANK1, MZF1, NRIP2, AL136097.1, DNHD1, POLR2J3, SYNPO2, IRS2, CLEC16A, PIEZO2, RASD1, RILPL2, PLEKHG2, TCF7, AKNA, ACAP1, AP000347.2, PTGIS, GREB1, MLYCD,
CICP14, NHSL2, PBX1, ACCS, CYP2D6, ATXN1, ITPKB, SYT7, KATNIP, ADAMTS4, AF111168.1, CHST12, ACOT11, ZNF814, SMG1P7, SORBS2, WTIP, TRIM56, TPM1, LA16C-431H6.6, PHYKPL, FARP1, GLB1L3, PKD1P6, LTBP3,
RP11-5A19.5, SPDYE16, MYH11, DPY19L2P2, TRAPPC12, TRIB1, MACF1, SAMD4B, AKAP13, VEGFA, IRAG1, MECP2, NLRC3, HDAC4, TNS2, GPRASP1, PHLDB3, CATSPER2, CACNA1H, UNC80, ZNF445, NUMA1, DIP2A, OGG1, TMEM63A,
MAML2, VPS53, MYOCD, ITIH5, BICRA, ZNF609, KANSL1, LDLRAD4, SETD1B, CLK3, ANKS3, ZZEF1, LRCH3, DMWD, HIF3A, WDR27, CARINH, PPP1R13B, SDK2, EVC, ARHGEF17, HELB, SLC38A9, IRGQ, EZH1,
SMG1P1, L3MBTL1, MAU2, DACH1, IGSF9B, TNRC6B, IQCN, GALNT16, KLC1, NEIL1, RAPGEF3, GARRE1, RP11-452D2.2, CLMN, RP11-216M21.1, STAG3, SMG1P3, PRR34, EXD3, AC004813.1, PEAK1, PAPPA, TAGLN, SSBP2, DMD,
SIK2, GOLGA8N, FBXL8, ITGA5, ZNF423, INO80E, TNRC6C, RASEF, LARGE1, CCDC40, AOPEP, LDB3, VSTM4, AHNAK, SMTN, NUTM2G, BCAS3, MRTFB, TSHZ2, EEF2K, SHROOM4, TSC22D1, MDM4, PKD1, ATXN3,
TNRC18, NKD1, RP11-274B21.1, RP11-308D16.2, SYT17, KLK4, GSDMB, KLHL29, SMG1P4, NT5DC3, MAGI2, MGRN1, RRP7BP, MYLK, VMP1, NUTM2D, SIDT2, SPDYE2, CCDC125, TSPOAP1, GK5, CSAD, EP400P1, ADAM33, RGPD5,
SMAD2, ZNF333, PARVA, NCOR2, ATXN2, GTF2IRD2B, ZBTB20, REV3L, SIPA1L3, EP400, CYTH1, MNT, SYTL4, GTPBP1, VPS13D, PEX26, MEIS1, MAP1A, ZNF277, RP11-124L9.2, SNX33, DTX2P1, CDHR5, PDZRN3, MTMR3

Transcription factor: NR4A1 (nuclear receptor subfamily 4 group A member 1)
